RXFP1 (Homo sapiens): relations recorded in curated interaction databases

RXFP1 interacts with ABCB9 (BioGRID) [PMID 33961781]; ABCC10 (BioGRID) [PMID 33961781]; ABCC4 (BioGRID) [PMID 33961781]; ABCC5 (BioGRID) [PMID 33961781]; ABCD4 (BioGRID) [PMID 33961781]; ABHD14A (BioGRID) [PMID 33961781]; ABHD3 (BioGRID) [PMID 33961781]; ABHD6 (BioGRID) [PMID 33961781]; ADCY3 (BioGRID) [PMID 33961781]; AKAP5 (IntAct) [PMID 20664520]; APOL2 (BioGRID) [PMID 33961781]; ARRB2 (IntAct) [PMID 20664520]; ATP11C (BioGRID) [PMID 33961781]; ATP13A2 (BioGRID) [PMID 33961781]; ATP2A3 (BioGRID) [PMID 33961781]; ATP2B2 (BioGRID) [PMID 33961781]; ATP2B4 (BioGRID) [PMID 33961781]; ATP8B2 (BioGRID) [PMID 33961781]; BTN2A2 (BioGRID) [PMID 33961781]; C1QTNF8 (BioGRID) [PMID 24014093]; CANX (BioGRID) [PMID 33961781]; CGRRF1 (BioGRID) [PMID 33961781]; CHPT1 (BioGRID) [PMID 33961781]; CLCN7 (BioGRID) [PMID 33961781]; CLDND1 (BioGRID) [PMID 33961781].
RXFP1 interacts with CNPY3 (BioGRID) [PMID 33961781]; CNPY4 (BioGRID) [PMID 33961781]; CYB5R1 (BioGRID) [PMID 33961781]; CYP51A1 (BioGRID) [PMID 33961781]; DAGLB (BioGRID) [PMID 33961781]; DHRS7 (BioGRID) [PMID 33961781]; DNAJB9 (BioGRID) [PMID 33961781]; DNAJC18 (BioGRID) [PMID 33961781]; EPHX1 (BioGRID) [PMID 33961781]; ERMP1 (BioGRID) [PMID 33961781]; FAM8A1 (BioGRID) [PMID 33961781]; FSTL1 (BioGRID) [PMID 33961781]; FZD2 (BioGRID) [PMID 33961781]; GHDC (BioGRID) [PMID 33961781]; GJA1 (BioGRID) [PMID 33961781]; HERC3 (BioGRID) [PMID 33961781]; KCNJ8 (BioGRID) [PMID 33961781]; KCNT2 (BioGRID) [PMID 33961781]; LCLAT1 (BioGRID) [PMID 33961781]; LRP10 (BioGRID) [PMID 33961781]; LRP12 (BioGRID) [PMID 33961781]; LRRC8D (BioGRID) [PMID 33961781]; LRRC8E (BioGRID) [PMID 33961781]; NOTCH3 (BioGRID) [PMID 33961781]; PCDHGC3 (BioGRID) [PMID 33961781].
RXFP1 interacts with PCNX3 (BioGRID) [PMID 33961781]; PDE4D (IntAct) [PMID 20664520]; PDZD8 (BioGRID) [PMID 33961781]; PIGN (BioGRID) [PMID 33961781]; PIGQ (BioGRID) [PMID 33961781]; PPM1L (BioGRID) [PMID 33961781]; PPP1R15B (BioGRID) [PMID 33961781]; PRKACA (IntAct) [PMID 20664520]; RAB6B (BioGRID) [PMID 33961781]; RETSAT (BioGRID) [PMID 33961781]; RHBDD1 (BioGRID) [PMID 33961781]; RLN1 (HPRD) [PMID 11809971]; RLN2 (HPRD) [PMID 12506116]; RLN3 (BioGRID/HPRD) [PMID 12506116, 22257012]; RNF123 (BioGRID) [PMID 29676528]; SARAF (BioGRID) [PMID 33961781]; SLC12A4 (BioGRID) [PMID 33961781]; SLC12A6 (BioGRID) [PMID 33961781]; SLC12A7 (BioGRID) [PMID 33961781]; SLC12A9 (BioGRID) [PMID 33961781]; SLC29A1 (BioGRID) [PMID 33961781]; SLC4A2 (BioGRID) [PMID 33961781]; SMPD2 (BioGRID) [PMID 33961781]; SRPK2 (BioGRID) [PMID 26167880]; ST7 (BioGRID) [PMID 33961781].
RXFP1 interacts with ST7L (BioGRID) [PMID 33961781]; STAG2 (BioGRID) [PMID 31010829]; SYNGR2 (BioGRID) [PMID 33961781]; TAP2 (BioGRID) [PMID 33961781]; TMEM131 (BioGRID) [PMID 33961781]; TMEM237 (BioGRID) [PMID 33961781]; TMEM63A (BioGRID) [PMID 33961781]; TMEM63B (BioGRID) [PMID 33961781]; TMEM94 (BioGRID) [PMID 33961781]; TMUB1 (BioGRID) [PMID 33961781]; TMX2 (BioGRID) [PMID 33961781]; TTC17 (BioGRID) [PMID 33961781]; TYW1 (BioGRID) [PMID 33961781]; UBE3A (BioGRID) [PMID 33961781]; UPK3BL1 (BioGRID) [PMID 33961781]; USP33 (BioGRID) [PMID 33961781].